microRNA set: SPRED2
Species: Homo sapiens
Database: miEAA, NPInter mature

microRNAs (55):
- hsa-miR-1255b-5p
- hsa-miR-3133
- hsa-miR-655-3p
- hsa-miR-222-3p
- hsa-miR-1208
- hsa-miR-493-3p
- hsa-miR-590-3p
- hsa-miR-154-3p
- hsa-miR-146b-3p
- hsa-miR-1908-5p
- hsa-miR-548b-3p
- hsa-miR-323b-3p
- hsa-miR-4302
- hsa-miR-340-3p
- hsa-miR-561-3p
- hsa-miR-548t-5p
- hsa-miR-548n
- hsa-miR-146a-3p
- hsa-miR-548c-3p
- hsa-miR-4257
- hsa-miR-1255a
- hsa-miR-4291
- hsa-miR-497-3p
- hsa-miR-34a-3p
- hsa-miR-34b-3p
- hsa-miR-320d
- hsa-miR-320a-3p
- hsa-miR-1272
- hsa-miR-17-3p
- hsa-miR-487a-3p
- hsa-miR-568
- hsa-miR-1303
- hsa-miR-490-3p
- hsa-miR-141-3p
- hsa-miR-499a-3p
- hsa-miR-616-3p
- hsa-miR-185-3p
- hsa-miR-1283
- hsa-miR-663a
- hsa-miR-644a
- hsa-miR-3175
- hsa-miR-643
- hsa-miR-551b-3p
- hsa-miR-21-3p
- hsa-miR-466
- hsa-miR-485-3p
- hsa-miR-1301-3p
- hsa-miR-603
- hsa-miR-2054
- hsa-miR-3163
- hsa-miR-3145-3p
- hsa-miR-320b
- hsa-miR-27a-3p
- hsa-miR-421
- hsa-miR-320c
